Organism: Homo sapiens
Source: miEAA, GO Annotations indirect mature

microRNAs (56):
hsa-miR-519a-5p, hsa-miR-3666, hsa-miR-6869-5p, hsa-miR-3614-3p, hsa-miR-1237-3p, hsa-miR-520c-5p, hsa-miR-6727-3p, hsa-miR-98-5p, hsa-miR-652-3p, hsa-miR-1260b, hsa-miR-6747-3p, hsa-miR-185-5p, hsa-miR-519c-5p, hsa-miR-3177-5p, hsa-miR-301a-3p, hsa-miR-522-5p, hsa-miR-4301, hsa-miR-4722-3p, hsa-miR-4465, hsa-miR-26a-5p, hsa-miR-26b-5p, hsa-miR-454-3p, hsa-miR-519b-5p, hsa-miR-526a-5p, hsa-miR-3650,
hsa-miR-3925-5p, hsa-miR-3156-3p, hsa-miR-130a-3p, hsa-miR-4306, hsa-miR-5571-3p, hsa-miR-518f-5p, hsa-miR-574-5p, hsa-miR-130b-3p, hsa-miR-188-3p, hsa-miR-122-5p, hsa-miR-518d-5p, hsa-miR-4295, hsa-miR-5582-5p, hsa-miR-520g-5p, hsa-miR-8062, hsa-miR-1976, hsa-miR-3123, hsa-miR-21-5p, hsa-miR-6867-5p, hsa-miR-500b-3p, hsa-miR-4279, hsa-miR-301b-3p, hsa-miR-183-5p, hsa-miR-6513-3p, hsa-miR-1297,
hsa-miR-518e-5p, hsa-miR-523-5p, hsa-miR-4682, hsa-miR-124-3p, hsa-miR-548an, hsa-miR-1260a

microRNA set: plasma membrane copper ion transport (GO:0015679)
